Organism: Homo sapiens
Source: Harmonizome dataset NURSA Protein Complexes
Set type: protein complex
Association: protein-protein complex associations by identification of protein in complex recovered using IP-MS
Measurement: protein complex by immuno-precipitation followed by mass spectrometry

Genes (120):
- ACAT2 (acetyl-CoA acetyltransferase 2)
- ACTB (actin beta)
- ADAMTSL3 (ADAMTS like 3)
- AIMP1 (aminoacyl tRNA synthetase complex interacting multifunctional protein 1)
- ANKRD62 (ankyrin repeat domain 62)
- ARG1 (arginase 1)
- ATE1 (arginyltransferase 1)
- ATF7IP2 (activating transcription factor 7 interacting protein 2)
- C12orf43 (chromosome 12 open reading frame 43)
- CCDC25 (coiled-coil domain containing 25)
- CCT8 (chaperonin containing TCP1 subunit 8)
- CPS1 (carbamoyl-phosphate synthase 1)
- CTTNBP2NL (CTTNBP2 N-terminal like)
- DARS1 (aspartyl-tRNA synthetase 1)
- DARS2 (aspartyl-tRNA synthetase 2, mitochondrial)
- DCD (dermcidin)
- DDX21 (DExD-box helicase 21)
- DDX5 (DEAD-box helicase 5)
- DDX52 (DExD-box helicase 52)
- DDX55 (DEAD-box helicase 55)
- DHX9 (DExH-box helicase 9)
- DSG1 (desmoglein 1)
- EEF1A1 (eukaryotic translation elongation factor 1 alpha 1)
- EEF1G (eukaryotic translation elongation factor 1 gamma)
- EIF2S3 (eukaryotic translation initiation factor 2 subunit gamma)
- EIF4A1 (eukaryotic translation initiation factor 4A1)
- FBN1 (fibrillin 1)
- FHL3 (four and a half LIM domains 3)
- FIP1L1 (factor interacting with PAPOLA and CPSF1)
- FLNA (filamin A)
- FNBP4 (formin binding protein 4)
- GTF2IRD1 (GTF2I repeat domain containing 1)
- GTF3C1 (general transcription factor IIIC subunit 1)
- H1-10 (H1.10 linker histone)
- H2AC25 (H2A clustered histone 25)
- HCFC1 (host cell factor C1)
- HNRNPA1 (heterogeneous nuclear ribonucleoprotein A1)
- HNRNPK (heterogeneous nuclear ribonucleoprotein K)
- HNRNPM (heterogeneous nuclear ribonucleoprotein M)
- HNRNPR (heterogeneous nuclear ribonucleoprotein R)
- HNRNPU (heterogeneous nuclear ribonucleoprotein U)
- HSP90AB1 (heat shock protein 90 alpha family class B member 1)
- HSPA1A (heat shock protein family A (Hsp70) member 1A)
- HSPA1B (heat shock protein family A (Hsp70) member 1B)
- HSPA1L (heat shock protein family A (Hsp70) member 1 like)
- HSPA5 (heat shock protein family A (Hsp70) member 5)
- HSPA8 (heat shock protein family A (Hsp70) member 8)
- HSPA9 (heat shock protein family A (Hsp70) member 9)
- HSPB1 (heat shock protein family B (small) member 1)
- IARS1 (isoleucyl-tRNA synthetase 1)
- KARS1 (lysyl-tRNA synthetase 1)
- KIF18B (kinesin family member 18B)
- LMNA (lamin A/C)
- MATR3 (matrin 3)
- MDC1 (mediator of DNA damage checkpoint 1)
- MKI67 (marker of proliferation Ki-67)
- MYH4 (myosin heavy chain 4)
- NAT10 (N-acetyltransferase 10)
- NHP2 (NHP2 ribonucleoprotein)
- NOLC1 (nucleolar and coiled-body phosphoprotein 1)
- NONO (non-POU domain containing octamer binding)
- NOP2 (NOP2 nucleolar protein)
- NOP56 (NOP56 ribonucleoprotein)
- NOP58 (NOP58 ribonucleoprotein)
- NPM1 (nucleophosmin 1)
- NUCLEOLIN (nucleolin multifunctional protein)
- NUMA1 (nuclear mitotic apparatus protein 1)
- OCRL (OCRL inositol polyphosphate-5-phosphatase)
- OSBPL9 (oxysterol binding protein like 9)
- OVOL1 (ovo like transcriptional repressor 1)
- PBRM1 (polybromo 1)
- PCBP1 (poly(rC) binding protein 1)
- PCBP3 (poly(rC) binding protein 3)
- POLR1A (RNA polymerase I subunit A)
- POLR1C (RNA polymerase I and III subunit C)
- PRDX1 (peroxiredoxin 1)
- PRDX2 (peroxiredoxin 2)
- R3HDML (R3H domain containing like)
- RAB37 (RAB37, member RAS oncogene family)
- RARS1 (arginyl-tRNA synthetase 1)
- RBM39 (RNA binding motif protein 39)
- RFC1 (replication factor C subunit 1)
- RFC4 (replication factor C subunit 4)
- RPL11 (ribosomal protein L11)
- RPL12 (ribosomal protein L12)
- RPL21 (ribosomal protein L21)
- RPL8 (ribosomal protein L8)
- RPLP0 (ribosomal protein lateral stalk subunit P0)
- RPLP2 (ribosomal protein lateral stalk subunit P2)
- RPS27A (ribosomal protein S27a)
- RPS3 (ribosomal protein S3)
- RPS4X (ribosomal protein S4 X-linked)
- RPS8 (ribosomal protein S8)
- SERPINA12 (serpin family A member 12)
- SF3B2 (splicing factor 3b subunit 2)
- SFPQ (splicing factor proline and glutamine rich)
- SMARCD3 (SWI/SNF related BAF chromatin remodeling complex subunit D3)
- SMTN (smoothelin)
- SNRNP200 (small nuclear ribonucleoprotein U5 subunit 200)
- SNRPD1 (small nuclear ribonucleoprotein D1 polypeptide)
- SPTAN1 (spectrin alpha, non-erythrocytic 1)
- SPTBN1 (spectrin beta, non-erythrocytic 1)
- STRN4 (striatin 4)
- TARDBP (TAR DNA binding protein)
- TCOF1 (treacle ribosome biogenesis factor 1)
- TNRC6B (trinucleotide repeat containing adaptor 6B)
- TOP2A (DNA topoisomerase II alpha)
- TPR (translocated promoter region, nuclear basket protein)
- TUBA1C (tubulin alpha 1c)
- TUBA4A (tubulin alpha 4a)
- TUBB (tubulin beta class I)
- TUBB3 (tubulin beta 3 class III)
- TUBB4B (tubulin beta 4B class IVb)
- UBA52 (ubiquitin A-52 residue ribosomal protein fusion product 1)
- VIL1 (villin 1)
- VIM (vimentin)
- YWHAG (tyrosine 3-monooxygenase/tryptophan 5-monooxygenase activation protein gamma)
- ZFR (zinc finger RNA binding protein)
- ZNF596 (zinc finger protein 596)
- ZNF697 (zinc finger protein 697)

Gene list: BL1704 (PHB2)
